microRNA set: NONHSAG039910
Species: Homo sapiens
Database: miEAA, NPInter mature

microRNAs (6):
hsa-miR-182-3p, hsa-miR-4644, hsa-miR-665, hsa-miR-193b-3p, hsa-miR-185-3p, hsa-miR-4306
